Organism: Aspergillus nidulans FGSC A4
Source: Gene Ontology annotations
Aspect: molecular function
Evidence codes: IEA electronic annotation; ISS sequence or structural similarity

Genes annotated directly (1):
- sidA: enables, IEA; ISS

GO term: ornithine N5-monooxygenase activity
Catalysis of the reaction: L-ornithine + O2 + H+ = N5-hydroxy-L-ornithine + H2O.
Identifier: GO:0031172
Synonyms: L-ornithine 5-monooxygenase activity
Parent terms: is a monooxygenase activity
